# WP1267 Senescence and Autophagy

Organism: Mus musculus
Source: miEAA, miRWalk Pathways mature

microRNAs (67):
- mmu-let-7b-5p
- mmu-mir-100
- mmu-miR-103-3p
- mmu-miR-106b-5p
- mmu-miR-122-5p
- mmu-miR-124-3p
- mmu-miR-133a-3p
- mmu-miR-136-5p
- mmu-mir-137
- mmu-miR-140-5p
- mmu-miR-141-3p
- mmu-miR-142a-3p
- mmu-miR-146a-5p
- mmu-miR-149-5p
- mmu-miR-155-5p
- mmu-miR-15a-5p
- mmu-miR-16-5p
- mmu-miR-17-5p
- mmu-miR-181a-1-3p
- mmu-miR-181a-5p
- mmu-miR-18a-5p
- mmu-miR-195a-5p
- mmu-miR-19b-3p
- mmu-miR-1a-3p
- mmu-miR-200b-3p
- mmu-miR-200c-3p
- mmu-miR-205-5p
- mmu-miR-20a-5p
- mmu-miR-210-3p
- mmu-miR-214-3p
- mmu-miR-216a-5p
- mmu-miR-217-5p
- mmu-miR-21a-5p
- mmu-miR-223-3p
- mmu-miR-23b-3p
- mmu-miR-24-3p
- mmu-miR-26a-5p
- mmu-miR-27b-3p
- mmu-miR-291a-3p
- mmu-miR-291b-3p
- mmu-miR-294-3p
- mmu-miR-295-3p
- mmu-miR-297a-5p
- mmu-miR-29a-3p
- mmu-miR-29b-3p
- mmu-miR-301b-3p
- mmu-miR-302d-3p
- mmu-miR-30a-5p
- mmu-miR-30e-5p
- mmu-miR-31-5p
- mmu-miR-324-3p
- mmu-miR-335-5p
- mmu-miR-340-5p
- mmu-miR-34a-5p
- mmu-miR-34b-5p
- mmu-miR-34c-5p
- mmu-miR-362-5p
- mmu-miR-425-5p
- mmu-miR-449a-5p
- mmu-miR-486a-5p
- mmu-miR-497a-5p
- mmu-miR-503-5p
- mmu-miR-541-5p
- mmu-miR-758-3p
- mmu-miR-7b-5p
- mmu-miR-9-5p
- mmu-miR-93-5p
